# cugbp1-eif2 complex

Organism: Homo sapiens
Source: Harmonizome dataset COMPARTMENTS Text-mining Protein Localization Evidence Scores
Set type: cellular component
Association: protein-cellular component associations from automated text-mining of biomedical literature
Measurement: association by text-mining

A protein complex that contains the eukaryotic translation initiation factor 2 complex (EIF2), CUG binding protein 1, and several endoplasmic reticulum proteins; the complex is involved in the regulation of translation. (Gene Ontology, GO_0071075)

Genes (10):
- CELF1 (CUGBP Elav-like family member 1)
- CCND3 (cyclin D3)
- HDAC1 (histone deacetylase 1)
- PDIA3 (protein disulfide isomerase family A member 3)
- CEBPB (CCAAT enhancer binding protein beta)
- CDK4 (cyclin dependent kinase 4)
- SMARCA2 (SWI/SNF related BAF chromatin remodeling complex subunit ATPase 2)
- FOXM1 (forkhead box M1)
- MYOG (myogenin)
- SIRT1 (sirtuin 1)
